Organism: Homo sapiens
Source: Harmonizome dataset Pathway Commons Protein-Protein Interactions
Set type: interacting protein
Association: protein-protein associations from low-throughput or high-throughput protein-protein interaction data
Measurement: association by data aggregation

Genes (581):
CYB5R3, UBE3C, EIF3I, KDM1A, ASPH, DNAJC7, AURKB, PGRMC1, RFC5, PPP2R5E, DHX15, TIMM23, MRPS22, NUP93, PCBP2, PSMA2, CLN6, NDUFS8, UFL1, CCT6A, SLC25A12, CCT5, TBC1D4, NDUFS1, GTF3C3,
DHRS7, MARS1, RPL29, RPL18, NDUFA9, NDUFS3, SLC25A11, SKP1, HSPB1, HAX1, RPP30, ZNG1F, PHB2, XPO1, RPN2, EIF3B, SDF2L1, HSPD1, LARS1, HADHA, RAB14, ATP5PO, EPRS1, HSPBP1, CFL1,
STT3A, COX4I1, CDIPT, DIMT1, TUBA1A, CYB5B, HASPIN, SRSF2, TRAFD1, BSG, HNRNPK, PPP2R1A, ELOC, PSMD3, NOMO3, NDUFC2, SMARCA5, FBL, IPO13, HADHB, ALDH18A1, PTPN14, WDR77, SLC25A21, ERP44,
PRPF8, PPP2CB, HSPA4, TMPO, DNAJB1, DNAJA3, UBE2S, NDUFA2, DDX3X, CEPT1, FANCD2, NDUFA11, SLC25A13, EIF3E, CLPP, NDUFB8, ABHD12, TUBB4B, IGF2BP1, MMS19, EIF4A1, LRPPRC, SFXN1, RHBDD2, HEATR1,
IQGAP2, AIFM1, POLDIP2, UBE2C, CALM1, PSMC4, ATP5MK, CAD, RAB7A, DNAJC11, ALDH1B1, TUBB3, COPG2, NDUFV3, ARCN1, DDX6, TECR, TARS2, NDUFAF3, HDAC1, EEF1B2, TM9SF2, RPS7, SEC61A1, GIGYF1,
SHOC2, TUBB6, TRAP1, DNAJA4, PLOD3, PSMC3, ABCB7, KPNA2, CPT2, SLC25A22, MAD2L1, TMEM109, HNRNPH1, FAF2, CDK1, USP7, TAGLN2, CCT2, RANBP2, RPL17, ATP5PB, RAB11A, PCBP1, NDUFA10, SLC25A4,
H2BC13, RPS28, FBXW7, XRCC5, MAT2A, MYC, PSME4, TRIM28, DDOST, NDUFA13, PPP2R5C, DARS1, RUVBL1, CCT3, TUBGCP2, SLC25A5, GTF3C4, IDH3B, CHD4, RPL23A, EIF2S1, DHCR7, ALYREF, RPL27, STIP1,
RAD23A, HIGD1A, POLR2B, ATP5PF, ACTB, ECPAS, PSMC2, IDH3A, ZNF281, GATAD2A, MAGED2, TUBG1, DNAJA2, RUVBL2, XRN1, TMED2, GTF3C6, GTF3C5, ARHGEF2, ATP2A2, EIF4ENIF1, SLC25A10, PTGES2, HELLS, PLK1,
IFIH1, ESYT2, SQOR, EIF3H, DHRS7B, SLC16A1, PSMA4, PI4KA, OAT, LZTR1, MAGED1, NDUFA7, ALG1, EPHX1, EEF2, PPP1CA, VCP, DYNC1H1, THOC2, ATXN2L, MAPKAP1, NDUFB3, COX6C, NDUFS6, TIMMDC1,
NDUFA5, SF3B3, HSPA4L, RPL19, YBX1, TIMM13, LETM1, HDAC2, CCT7, XPO5, GTF2I, RPL7, MSH3, CCT8, CCDC47, ETFA, SACM1L, TNS2, SSR3, FAM162A, VAT1, SQSTM1, TIMM10, DDB1, TNPO2,
SMC2, RPL6, HM13, RFC3, TXN, NDUFV2, UBC, RPL21, COXFA4, PSMB4, SLC1A5, PSMA7, PPP6R3, BAG2, RBBP4, GCN1, HACD3, IMMT, MCM7, RPS4X, HSP90AB1, UQCRC1, ACTL6A, TAF1, IPO4,
IPO7, ZMPSTE24, PCYOX1, C3, CCT4, HYOU1, RPL26, CHTF18, RPL8, RPS27, ARF4, RPLP2, RAB21, PABPC1, PRKDC, LMAN2, GNB3, ATP5MG, STAT3, NRF1, RPL3, STUB1, SRPRB, RBBP7, MTA2,
IRAK1, NIPSNAP1, HSPA6, M6PR, SLC37A4, AP1G1, IGF2BP2, MTA1, GTF3C2, MYO9A, S100A11, RNH1, RPS3A, DDX52, YWHAE, ATP5F1A, TUBB, SLC39A7, RPSA, PPP2R1B, SLC25A1, TMED10, PSMC6, CCDC124, ATP5PD,
NDUFB10, RAB1B, TFRC, KRTCAP2, PSMB5, HSPH1, RAB6A, HUWE1, NDUFB7, PSMC1, SEC22B, RPL22, DNAJB6, FOXK2, NUP205, SCAMP3, ATP5F1C, POLE, TUBA4A, ATP1B3, TUBA1C, TTC1, TMEM33, NDUFB11, ACOT8,
AUP1, HSD17B12, TMEM205, CHCHD6, FKBP8, IQGAP3, SMARCC1, PSMB1, EFTUD2, PSMA3, TRRAP, SLC2A1, PHB1, NDUFS5, MGME1, P4HA1, RFT1, TUBB2A, PHGDH, SLC25A18, AFG3L2, COPG1, HNRNPA0, RFC2, PCNA,
SSR4, SLC3A2, COX17, NDUFA12, U2SURP, LAGE3, SCO2, ATP5MF, ARL8A, TOMM22, RPS14, VIM, MSH6, MAX, ELOB, NDUFA6, FAM186B, POLR2H, SMC4, SMC3, DNAJB11, VDAC1, HACL2, NEK9, UQCRC2,
EEF1G, ASS1, PARP1, XPOT, NDUFAF4, TOP1, STAT1, AKAP8, YWHAB, SLC7A5, EP400, COPA, HNRNPDL, CCDC85C, WDR6, PPP2CA, NUCLEOLIN, SDHA, NUP133, SLC25A6, NAP1L1, CCN1, RPL12, TOMM70, IDH3G,
COPB1, ELP1, FBXW8, TOP2A, SNRNP200, SLC25A33, MYBBP1A, UBR2, BCR, GID8, LONP1, IMPDH2, IPO9, PSMD4, SDF4, SLIT2, YWHAQ, IRS4, C1QBP, RANBP1, NDUFV1, HNRNPM, TRMT1L, CLPB, MTHFD2,
MBD3, SNRPF, RPL24, ADRM1, RPS6, ST13, HSP90AA1, CLPX, LYPLAL1, ATP5F1D, SLC25A19, DDX20, IARS1, HNRNPF, RAB5C, DPM1, GCDH, TUBB2B, PTRH2, NDUFB9, MRPS34, AGK, NDUFB5, MAIP1, TNPO3,
POLR2A, PELO, PSMD6, RPL31, SSR1, OSGEP, RPLP0, CDC42EP1, MICOS13, TTC27, SYNGR1, AASS, ARL1, MLF2, ATXN10, FAR1, CLTA, KPNB1, MOGS, PSMB3, PRPF6, ZNF121, RAF1, PPT1, HNRNPD,
GLUD1, RNGTT, PSMA5, FANCI, NOP56, RPL36, PSMD2, TMX1, LAMP1, VAPA, TCP1, NONO, VAMP3, RPN1, RPL23, NDUFS7, STAT2, SYNJ2BP, SUCLG1, POLD1, SPTLC1, ATP1A1, GTF3C1, PGRMC2, MSH2,
RPL35, NDUFS4, ERLIN2, RANBP9, LMNA, RPL4, YWHAZ, BZW1, SARS1, RAB10, TUBA1B, SEC61B, CSE1L, PSMA1, LMAN1, XRCC6, RPLP1, AKAP8L, CHCHD3, CHP1, KPNA4, PSMC5, ERCC3, TP53, RPL13,
GANAB, MLLT11, MYO5C, RPL15, OSBPL8, BAX, PNKD, STOML2, COX5A, RARS1, DAD1, VDAC2, SV2A, RCN2, SERBP1, NUP153, PPP6C, CANX, RPL5, TUBB4A, EMD, BCAP31, TIMM50, KDELR2, MYO9B,
SLC25A3, RNF31, DDX1, FOXK1, DNAJA1, NDUFS2

Gene list: NDUFA8
NADH dehydrogenase (ubiquinone) 1 alpha subcomplex, 8, 19kDa. The protein encoded by this gene belongs to the complex I 19 kDA subunit family. Mammalian complex I is composed of 45 different subunits. This protein has NADH dehydrogenase activity and oxidoreductase activity. It plays an important role in transfering electrons from NADH to the respiratory chain. The immediate electron acceptor for the enzyme is believed to be ubiquinone. [provided by RefSeq, Jul 2008] (NCBI Entrez Gene Database, 4702)
Link: http://www.ncbi.nlm.nih.gov/gene/4702
